Gene set: inner dynein arm assembly
Species: Homo sapiens
Database: Harmonizome dataset GO Biological Process Annotations 2015
Description: The aggregation, arrangement and bonding together of a set of components to form an axonemal dynein inner arm, an inner arm structure present on the outer doublet microtubules of ciliary and flagellar axonemes. (Gene Ontology, GO_0036159)
Link: http://amigo.geneontology.org/amigo/term/GO:0036159
Set type: biological process

Genes (7):
- DNAAF1 (dynein axonemal assembly factor 1)
- DNAAF11 (dynein axonemal assembly factor 11)
- DNAAF19 (dynein axonemal assembly factor 19)
- DNAAF4 (dynein axonemal assembly factor 4)
- DNAAF5 (dynein axonemal assembly factor 5)
- TEKT2 (tektin 2)
- ZMYND10 (zinc finger MYND-type containing 10)
